Organism: Homo sapiens
Source: Human Phenotype Ontology gene annotations

Genes with this phenotype in their diseases (5):
- GLI3 (GLI family zinc finger 3): Isolated tibial hemimelia (ORPHA:93322, occasional)
- COL6A1 (collagen type VI alpha 1 chain): Ullrich congenital muscular dystrophy 1A (OMIM:254090)
- COMP (cartilage oligomeric matrix protein): Pseudoachondroplasia (ORPHA:750, occasional)
- MFN2 (mitofusin 2): Autosomal dominant Charcot-Marie-Tooth disease type 2A2 (ORPHA:99947, frequent)
- PYCR2 (pyrroline-5-carboxylate reductase 2): PYCR2-related microcephaly-progressive leukoencephalopathy (ORPHA:481152, occasional)

Phenotype: Ankle hypermobility
The ankle joint can move, passively and/or actively, beyond normal limits along its physiological axes.
Identifier: HP:0006460
Synonyms: Increased laxity of ankles
Parent terms: is a Joint hypermobility; is a Abnormal ankle physiology
